Organism: Homo sapiens
Source: Probes & Drugs

Targets (7):
- CYP1A2 (cytochrome P450 family 1 subfamily A member 2): biochemical pActivity 5.6
- CYP2C19 (cytochrome P450 family 2 subfamily C member 19): biochemical pActivity 4.9
- CYP2C9 (cytochrome P450 family 2 subfamily C member 9): biochemical pActivity 5.1
- CYP2D6 (cytochrome P450 family 2 subfamily D member 6 (gene/pseudogene)): biochemical pActivity 5.0
- CYP3A4 (cytochrome P450 family 3 subfamily A member 4): biochemical pActivity 4.8
- HPGD (15-hydroxyprostaglandin dehydrogenase): biochemical pActivity 7.1
- LEF: biochemical pActivity 4.9

Compound: Piperonylic acid piperidide
